# Methylmalonic acidemia with homocystinuria, type cblC ORPHA:79282

Organism: Homo sapiens
Source: Enrichr library Orphanet Augmented 2021
Set type: genes associated with a disease
Resource: http://www.orphadata.org/

Genes (101):
ABHD1, AC007040, AC156455, AFMID, ALG14, ASB18, ATG10, C4orf36, CCDC150, CCDC74BP1, CHAF1B, CIMIP2A, CMC2, CMSS1, COA7, COG8, DDTL, DFFA, DHODH, DLEU1, EFCAB11, ELOC, EXOSC2, FBXO22, GATC,
GDPGP1, GEMIN6, GINS3, HYKK, IBA57, KLLN, KNOP1, L2HGDH, LRRC69, LSMEM2, LYRM4, LYRM7, MEIOC, METTL2A, METTL2B, METTL8, MMACHC, MPLKIP, MRPL30, MRPL42, MRPL48, MRPS11, MRPS17, MRPS23, MTFMT,
MTHFD2P1, MTO1, MTPAP, NACA4P, NDUFV3, NOL9, NR1I3, NSUN4, NUBPL, NUDCD2, NUDT6, ORC6, PCBD2, PCLAF, PDP2, PGBD4, POLR1G, PSMG4, PSPN, PTCD1, PTCD2, PTGR2, RABEPK, RAD51C, RBM28,
RPL7L1, RPP14, RRP15, SCLY, SCO1, SFXN2, SHOX, SKA1, SLC27A5, SNRPD1, SPC24, SPC25, SPRYD4, TIMM50, TMEM192, TOR1AIP2, TRUB2, TSLIG1, TUBGCP4, UTP11, WDR12, XPNPEP3, ZBTB8A, ZKSCAN3, ZNF774,
ZSWIM1
